XILIERTINIB
Homo sapiens, DGIdb

Targets (6):
- EGFR (epidermal growth factor receptor): inhibitor; GuideToPharmacology
- ERBB4 (erb-b2 receptor tyrosine kinase 4): inhibitor; GuideToPharmacology
- LCK (LCK proto-oncogene, Src family tyrosine kinase): inhibitor; GuideToPharmacology
- LYN (LYN proto-oncogene, Src family tyrosine kinase): inhibitor; GuideToPharmacology
- TNK1 (tyrosine kinase non receptor 1): inhibitor; GuideToPharmacology
- YES1 (YES proto-oncogene 1, Src family tyrosine kinase): inhibitor; GuideToPharmacology
